Organism: Drosophila melanogaster
Source: Alliance of Genome Resources disease annotations
Evidence codes: IEA electronic annotation

Associated genes (1):
- Snr1 (Snf5-related 1): implicated, CEA (P{TRiP.HMS00363}unspecified) PMID:37036413; CEA (P{TRiP.HMS00363}unspecified) PMID:30923190 | implicated via orthology, IEA based on SMARCB1 (Hsa)

Disease: Coffin-Siris syndrome 3
A Coffin-Siris syndrome that has material basis in an autosomal dominant mutation of the SMARCB1 gene on chromosome 22q11.23.
Identifier: DOID:0070045
Synonyms: autosomal dominant mental retardation 15; CSS3; INTELLECTUAL DISABILITY, AUTOSOMAL DOMINANT 15; MRD15; SMARCB1-RELATED BAFOPATHY
Parent terms: is a Coffin-Siris syndrome
